Organism: Sus scrofa
Source: Gene Ontology annotations
Aspect: molecular function
Evidence codes: IBA biological aspect of ancestor

Genes annotated directly (2):
- HK1 (hexokinase 1): enables, IBA
- HK3 (hexokinase 3): enables, IBA

GO term: mannokinase activity
Catalysis of the reaction: ATP + D-mannose = ADP + D-mannose 6-phosphate.
Identifier: GO:0019158
Parent terms: is a hexokinase activity
